FER
Homo sapiens, Harmonizome dataset PhosphoSitePlus Substrates of Kinases

fer (fps/fes related) tyrosine kinase. The protein encoded by this gene is a member of the FPS/FES family of non-transmembrane receptor tyrosine kinases. It regulates cell-cell adhesion and mediates signaling from the cell surface to the cytoskeleton via growth factor receptors. Alternative splicing results in multiple transcript variants. A related pseudogene has been identified on chromosome X. [provided by RefSeq, Apr 2015] (NCBI Entrez Gene Database, 2241)

Link: http://www.ncbi.nlm.nih.gov/gene/2241
Set type: kinase
Association: substrate-kinase associations from low-throughput or high-throughput phosphoproteomics data
Measurement: association by data aggregation

Genes (9):
NSF, STAT3, CTNNB1, FER, AR, PECAM1, JUP, EZR, CTTN
